Phenotype: subintestinal vein
Species: Danio rerio
Database: ZFIN single-gene phenotypes, by affected structure or process
Description: Vein that drains the vascular plexus of the midgut and hindgut.  At early stages the subintestinal vein (SIV) drains into the PCV and the CCV.  At later stages the SIV drains into the hepatic sinusoid.  The SIV are begin as paired veins.   After 4dpf the remains of the left SIV forms separate segments that empty into the right SIV and eventually merge with the right.  At 3dpf the rostral end of  left SIV begins to form the reticular hepatic sinusoids.  The portion of the left SIV caudal to the hepatic sinusoid forms the hepatic portal vein.
Identifier: ZFA:0005035
Synonyms: SIV; vitelline vein
Parent terms: is a anatomical entity; is a vein; part of trunk vasculature
Aspect: zebrafish anatomy

Genes whose perturbation gives this phenotype (55):
- angpt2b (angiopoietin 2b): (decreased length) s843Tg + MO2-angpt2b + MO4-tp53 ZDB-PUB-140826-14; (morphology) s843Tg + MO2-angpt2b + MO4-tp53 ZDB-PUB-140826-14; (morphology) y1Tg + MO3-angpt2b ZDB-PUB-140710-15
- hs6st2 (heparan sulfate 6-O-sulfotransferase 2): (malformed) WT + MO2-hs6st2 ZDB-PUB-120424-11
- apoba (apolipoprotein Ba): (morphology) y1Tg + MO1-apoba ZDB-PUB-120516-11
- dync1li1 (dynein, cytoplasmic 1, light intermediate chain 1): (angiogenic sprout mislocalised) dync1li1<y151/y151> ZDB-PUB-241003-2; (angiogenesis increased occurrence) dync1li1<y151/y151> ZDB-PUB-241003-2
- vegfab (vascular endothelial growth factor Ab): (malformed) y1Tg + MO2-vegfab ZDB-PUB-070820-9; (malformed) y1Tg + MO1-vegfab ZDB-PUB-070820-9
- tspan18a (tetraspanin 18a): (decreased size) y1Tg + MO2-tspan18a (TU) ZDB-PUB-200724-5
- yjefn3 (YjeF N-terminal domain containing 3): (sprouting angiogenesis disrupted) y1Tg + MO2-yjefn3 ZDB-PUB-130708-22; (sprouting angiogenesis disrupted) y1Tg + MO1-yjefn3 ZDB-PUB-130708-22
- shoc2 (SHOC2 leucine rich repeat scaffold protein): (has extra parts of type vascular sprouts) y1Tg + MO1-shoc2 ZDB-PUB-181018-7; (morphology) y1Tg + MO1-shoc2 ZDB-PUB-181018-7
- hey2 (hes related family bHLH transcription factor with YRPW motif 2): (collapsed) hey2<m145/m145>; y1Tg ZDB-PUB-070806-19
- fgfbp1a (fibroblast growth factor binding protein 1a): (aplastic) y1Tg + MO1-fgfbp1a ZDB-PUB-100420-39
- nme2b.1 (NME/NM23 nucleoside diphosphate kinase 2b, tandem duplicate 1): (malformed) y1Tg + MO2-nme2b.1 ZDB-PUB-140826-13; (absent) y1Tg + MO2-nme2b.1 ZDB-PUB-140826-13
- flt1 (fms related receptor tyrosine kinase 1): (has extra parts of type vascular sprouts) y1Tg + MO1-flt1 ZDB-PUB-151104-9; (morphology) y1Tg + MO1-flt1 ZDB-PUB-151104-9; (has extra parts of type vascular sprouts) y1Tg + MO5-flt1 ZDB-PUB-151104-9; 1 more
- tbx20 (T-box transcription factor 20): (decreased amount) y1Tg + MO5-tbx20 ZDB-PUB-180317-5; (decreased length) y1Tg + MO5-tbx20 ZDB-PUB-180317-5; (morphology) y1Tg + MO5-tbx20 ZDB-PUB-180317-5; 3 more
- rnf213a (ring finger protein 213a): (branchiness) rnf213a<zf1061/zf1061>; sd2Tg; zf531Tg ZDB-PUB-200422-31; (branchiness) rnf213a<zf1060/zf1060>; sd2Tg; zf531Tg ZDB-PUB-200422-31
- s1pr1 (sphingosine-1-phosphate receptor 1): (morphology) y1Tg + MO2-s1pr1 ZDB-PUB-120907-16; (has extra parts of type angiogenic sprout) y1Tg + MO2-s1pr1 ZDB-PUB-120907-16; (dilated) y1Tg + MO2-s1pr1 ZDB-PUB-120907-16; 1 more
- mettl3 (methyltransferase like 3): (morphology) mettl3<hzu103/+> ZDB-PUB-210401-12; (morphology) mettl3<hzu103/+>; la116Tg ZDB-PUB-210401-12; (decreased branchiness) mettl3<hzu103/+>; la116Tg ZDB-PUB-210401-12; 1 more
- nr3c1 (nuclear receptor subfamily 3, group C, member 1 (glucocorticoid receptor)): (decreased amount) y1Tg + MO2-nr3c1 ZDB-PUB-110317-12; (absent) y1Tg + MO2-nr3c1 ZDB-PUB-110317-12
- fn1a (fibronectin 1a): (morphology) s843Tg + MO3-fn1a ZDB-PUB-120905-5
- ambra1b (autophagy and beclin 1 regulator 1b): (morphology) WT + MO1-ambra1b ZDB-PUB-130201-15
- ccm2 (CCM2 scaffold protein): (increased branchiness) sd2Tg; y1Tg + CRISPR1-ccm2 + CRISPR2-ccm2 + CRISPR3-ccm2 + CRISPR4-ccm2 ZDB-PUB-210521-4; (increased branchiness) ccm2<m201/m201>; s843Tg ZDB-PUB-150128-8
- vhl (von Hippel-Lindau tumor suppressor): (increased branchiness) WT + MO2-vhl ZDB-PUB-150722-7; (spatial pattern) WT + MO2-vhl ZDB-PUB-150722-7; (sprouting angiogenesis increased occurrence) WT + MO2-vhl ZDB-PUB-150722-7
- scube2 (signal peptide, CUB domain, EGF-like 2): (decreased length) scube2<as403/as403>; ci5Tg; y7Tg (AB) ZDB-PUB-210401-11
- smarcal1 (SWI/SNF related, matrix associated, actin dependent regulator of chromatin, subfamily a-like 1): (aplastic) AB + MO1-smarcal1 ZDB-PUB-100105-21
- angpt1 (angiopoietin 1): (morphology) y1Tg + MO3-angpt1 ZDB-PUB-140710-15
- kras (KRas proto-oncogene, GTPase): (disorganized) y1Tg + MO1-kras ZDB-PUB-080825-27
- hoxd4a (homeobox D4a): (aplastic) AB + MO1-hoxd4a ZDB-PUB-130416-9
- elavl1a (ELAV like RNA binding protein 1a): (morphology) y1Tg + MO1-elavl1a ZDB-PUB-121214-6; (malformed) y1Tg + MO1-elavl1a ZDB-PUB-121214-6
- cald1b (caldesmon 1b): (morphology) WT + MO1-cald1b ZDB-PUB-081105-18; (structure) WT + MO1-cald1b ZDB-PUB-091101-16; (decreased functionality) WT + MO2-cald1b ZDB-PUB-091101-16; 2 more
- itga2b (integrin subunit alpha 2b): (aplastic) WT + MO4-itga2b ZDB-PUB-090828-16
- nr2f1b (nuclear receptor subfamily 2, group F, member 1b): (structure) sd2Tg; y1Tg + MO4-nr2f1b ZDB-PUB-151119-11
- prokr1a (prokineticin receptor 1a): (morphology) prokr1a<hmr3/hmr3> ZDB-PUB-180317-5; (decreased amount) prokr1a<hmr3/hmr3> ZDB-PUB-180317-5; (morphology) y1Tg + MO1-prokr1a ZDB-PUB-180317-5; 3 more
- tln1 (talin 1): (morphology) tln1<f102k/f102k>; la116Tg ZDB-PUB-150828-8; (blood vessel morphogenesis disrupted) tln1<f102k/f102k>; la116Tg ZDB-PUB-150828-8
- tbx5b (T-box transcription factor 5b): (decreased size) y1Tg + MO1-tbx5b ZDB-PUB-181212-15
- krit1 (KRIT1 ankyrin repeat containing): (dilated) krit1<t26458/t26458>; y7Tg ZDB-PUB-080515-7; (dilated) krit1<t26458/t26458>; y1Tg ZDB-PUB-080515-7; (increased diameter) krit1<s234/s234>; s849Tg ZDB-PUB-070614-17
- mir17a-1 (microRNA 17a-1): (decreased length) y1Tg + MO2-mir17a-1 ZDB-PUB-191130-4
- kat7b (lysine acetyltransferase 7b): (malformed) s843Tg; sd2Tg + MO2-kat7b ZDB-PUB-180208-13; (malformed) s843Tg; sd2Tg + MO3-kat7b ZDB-PUB-180208-13
- esr2a (estrogen receptor 2a): (hypoplastic) WT + MO2-esr2a ZDB-PUB-110110-11; (aplastic) WT + MO2-esr2a ZDB-PUB-110110-11; (hypoplastic) y1Tg + MO2-esr2a ZDB-PUB-110110-11; 1 more
- prok2 (prokineticin 2): (decreased length) y1Tg + MO1-prok2 ZDB-PUB-180317-5; (decreased amount) y1Tg + MO1-prok2 ZDB-PUB-180317-5; (morphology) y1Tg + MO1-prok2 ZDB-PUB-180317-5; 3 more
- apoc2 (apolipoprotein C2): (angiogenesis delayed) apoc2<sd38/sd38>; y1Tg ZDB-PUB-150606-8
- tnnt2a (troponin T type 2a (cardiac)): (morphology) la116Tg + MO1-tnnt2a ZDB-PUB-150828-8; (blood vessel morphogenesis disrupted) la116Tg + MO1-tnnt2a ZDB-PUB-150828-8
- ambra1a (autophagy and beclin 1 regulator 1a): (morphology) WT + MO2-ambra1a ZDB-PUB-130201-15; (morphology) WT + MO1-ambra1a ZDB-PUB-130201-15
- ccm2l (CCM2 like scaffold protein): (disheveled) y1Tg + MO1-ccm2l ZDB-PUB-130129-1
- etv5a (ETS variant transcription factor 5a): (hypoplastic) y1Tg + MO6-etv5a ZDB-PUB-131112-9; (hypoplastic) y1Tg + MO5-etv5a ZDB-PUB-131112-9
- birc5a (baculoviral IAP repeat containing 5a): (aplastic) y1Tg + MO1-birc5a + MO2-birc5a ZDB-PUB-070523-24
- hspa12b (heat shock protein family A (Hsp70) member 12B): (central region decreased width) WT + MO1-hspa12b ZDB-PUB-060921-13; (morphology) WT + MO1-hspa12b ZDB-PUB-060921-13
- lpar1 (lysophosphatidic acid receptor 1): (irregular spatial pattern) y1Tg + MO1-lpar1 ZDB-PUB-080714-11
- dlk2 (delta like non-canonical Notch ligand 2): (sprouting angiogenesis increased occurrence) y1Tg + MO1-dlk2 ZDB-PUB-111117-38
- ciao3 (cytosolic iron-sulfur assembly component 3): (morphology) narfl<ihb166/ihb166> ZDB-PUB-161113-10; (sprouting angiogenesis increased occurrence) narfl<ihb166/ihb166> ZDB-PUB-161113-10
- mttp (microsomal triglyceride transfer protein): (morphology) mttp<y79/y79>; y1Tg ZDB-PUB-151104-9; (morphology) mttp<y79/y79> ZDB-PUB-120516-11; (has extra parts of type vascular sprouts) mttp<y79/y79>; y1Tg ZDB-PUB-151104-9; 3 more
- peak1 (pseudopodium-enriched atypical kinase 1): (decreased length) y1Tg + MO1-peak1 ZDB-PUB-180607-5; (morphology) y1Tg + MO1-peak1 ZDB-PUB-180607-5; (morphology) y1Tg + MO2-peak1 ZDB-PUB-180607-5; 1 more
- aggf1 (angiogenic factor with G-patch and FHA domains 1): (absent) AB + MO1-aggf1 ZDB-PUB-121206-18; (absent) AB + MO2-aggf1 ZDB-PUB-121206-18
- eif2b3 (eukaryotic translation initiation factor 2B subunit gamma): (angiogenesis increased occurrence) eif2b3<ck156a/ck156a>; s843Tg ZDB-PUB-210202-2
- tek (TEK tyrosine kinase, endothelial): (morphology) y1Tg + MO1-tek ZDB-PUB-140710-15
- hspg2 (heparan sulfate proteoglycan 2): (aplastic) WT + MO1-hspg2 ZDB-PUB-080429-1; (aplastic) y1Tg + MO1-hspg2 ZDB-PUB-080429-1
- mtmr8 (myotubularin related protein 8): (absent) AB + MO1-mtmr8 ZDB-PUB-100910-31
